Organism: Caenorhabditis elegans
Source: Alliance of Genome Resources disease annotations
Evidence codes: IEA electronic annotation; IMP mutant phenotype

Associated genes (31):
- unc-116 (Kinesin heavy chain): implicated via orthology, IEA based on Khc (Dme)
- fic-1 (Protein adenylyltransferase fic-1): implicated via orthology, IEA based on Fic (Dme)
- fars-2 (phenylalanine--tRNA ligase): implicated via orthology, IEA based on FARS2 (Hsa), PheRS-m (Dme)
- seip-1 (Seipin): implicated via orthology, IEA based on BSCL2 (Hsa)
- ret-1 (Reticulon-like protein): implicated via orthology, IEA based on Rtnl1 (Dme)
- unc-104 (Kinesin-like protein unc-104): implicated via orthology, IEA based on KIF1A (Hsa), unc-104 (Dme)
- sod-1 (Superoxide dismutase): implicated via orthology, IEA based on SOD1 (Hsa)
- alh-13 (Glutamate 5-kinase): implicated via orthology, IEA based on ALDH18A1 (Hsa)
- atln-1 (GB1/RHD3-type G domain-containing protein): implicated via orthology, IEA based on atl (Dme)
- sod-5 (Superoxide dismutase): implicated via orthology, IEA based on SOD1 (Hsa)
- clp-1 (Calpain clp-1): implicated, IMP PMID:27153400
- catp-7 (Cation-transporting ATPase): implicated via orthology, IEA based on YPK9 (Sce)
- catp-6 (Cation-transporting ATPase 13A3;Cation-transporting P-type ATPase N-terminal domain-containing protein;putative cation-transporting ATPase catp-6): implicated via orthology, IEA based on YPK9 (Sce)
- blos-8 (BLOC-1-related complex subunit 7): implicated via orthology, IEA based on Borcs7 (Mmu)
- T03F6.6 (Receptor expression-enhancing protein): implicated via orthology, IEA based on ReepB (Dme)
- hsp-60 (Chaperonin homolog Hsp-60, mitochondrial;Heat shock protein 60): implicated via orthology, IEA based on HSPD1 (Hsa)
- snpc-4 (snRNA-activating protein complex subunit 4 homolog): implicated via orthology, IEA based on SNAPC4 (Hsa)
- spg-7 (AFG3-like protein spg-7): implicated via orthology, IEA based on AFG3 (Sce), YTA12 (Sce)
- F56B3.6 (Receptor expression-enhancing protein): implicated via orthology, IEA based on ReepB (Dme)
- catp-5 (Cation-transporting ATPase;Cation-transporting ATPase catp-5): implicated via orthology, IEA based on YPK9 (Sce)
- rpt-3 (putative 26S proteasome regulatory subunit 6B): implicated via orthology, IEA based on RPT3 (Sce)
- spas-1 (Spastin homolog): implicated, IMP (tm683) PMID:17531954 | implicated via orthology, IEA based on SPAST (Hsa), spas (Dme), spast (Dre)
- nipa-1 (Magnesium transporter NIPA2): implicated, IMP PMID:19091982
- lhgd-1 (L-2-hydroxyglutarate dehydrogenase, mitochondrial): implicated via orthology, IEA based on L2HGDH (Hsa)
- yop-1 (Receptor expression-enhancing protein): implicated via orthology, IEA based on ReepB (Dme)
- hrdl-1 (E3 ubiquitin-protein ligase hrd-like protein 1): implicated via orthology, IEA based on amfra (Dre)
- T19C3.4 (HVA22/TB2/DP1 family protein): implicated via orthology, IEA based on ReepA (Dme)
- nte-2 (Putative patatin-like phospholipase domain-containing protein M110.7): implicated via orthology, IEA based on sws (Dme)
- ipla-1 (Intracellular phospholipase A1): implicated via orthology, IEA based on PAPLA1 (Dme)
- nte-1 (Patatin-like phospholipase domain-containing protein ZK370.4): implicated via orthology, IEA based on sws (Dme)
- Y38F1A.2 (E3 ubiquitin-protein ligase RNF170): implicated via orthology, IEA based on rnf170 (Dre)

Shown not to apply (1):
- erl-1 (Erlin)

Further genes annotated to more specific terms (50):
- clp-4 (Calpain clp-4)
- ubh-2 (Ubiquitin carboxyl-terminal hydrolase)
- mars-1 (Methionine--tRNA ligase, cytoplasmic;tRNA-binding domain-containing protein)
- cyp-14A4 (CYtochrome P450 family)
- lad-2 (Ig-like domain-containing protein;Neuroglian)
- ntfc-1 (Cytosolic purine 5'-nucleotidase)
- spg-20 (Inheritance of peroxisomes protein 1)
- ampd-1 (AMP deaminase)
- clp-6 (Calpain catalytic domain-containing protein)
- F39H2.3 (Aminomethyltransferase folate-binding domain-containing protein)
- F37A4.1 (alpha/beta hydrolase)
- clp-3 (Calpain catalytic domain-containing protein)
- cyp-33C9 (CYtochrome P450 family)
- spc-1 (Spectrin alpha chain)
- ppgn-1 (AAA+ ATPase domain-containing protein)
- cpt-1 (carnitine O-palmitoyltransferase)
- sax-7 (Fibronectin type-III domain-containing protein;Neuroglian)
- cyp-14A1 (CYtochrome P450 family)
- snb-2 (V-SNARE coiled-coil homology domain-containing protein)
- erl-1 (Erlin)
- glt-4 (Amino acid transporter;Putative sodium-dependent excitatory amino acid transporter glt-4)
- pcyt-2.1 (IstB_IS21 domain-containing protein;ethanolamine-phosphate cytidylyltransferase;uncharacterized protein)
- W03F9.4 (Choline/carnitine acyltransferase domain-containing protein)
- ept-1 (EthanolaminePhosphoTransferase 1 homolog)
- T23B5.4 (Prokaryotic-type class I peptide chain release factors domain-containing protein)
- T26C5.3 (Acetyl-coenzyme A transporter 1)
- ima-3 (Importin subunit alpha-3)
- clp-7 (Calpain catalytic domain-containing protein)
- H43I07.1 (OPA3-like protein;Peroxin-14)
- cyp-23A1 (CYtochrome P450 family)
- ubh-3 (Ubiquitin carboxyl-terminal hydrolase)
- cyp-14A5 (CYtochrome P450 family)
- snb-1 (Synaptobrevin-1)
- pifk-1A (1-phosphatidylinositol 4-kinase;PhosphoInositide Four Kinase (PI-4 Kinase))
- pcyt-2.2 (ethanolamine-phosphate cytidylyltransferase)
- gtl-2 (LSDAT_euk domain-containing protein)
- tbcb-1 (Tubulin-specific chaperone B)
- Y82E9BR.3 (ATP synthase c subunit)
- ubh-1 (Ubiquitin carboxyl-terminal hydrolase)
- nmgp-1 (Neuronal Membrane GlycoProtein)
- Y47C4A.1 (AAA_lid_3 domain-containing protein)
- R08F11.1 (Glycosyl-hydrolase family 116 catalytic region domain-containing protein;Non-lysosomal glucosylceramidase)
- cyp-14A3 (CYtochrome P450 family)
- tfg-1 (Protein tfg-1)
- nfu-1 (NFU1 iron-sulfur cluster scaffold homolog, mitochondrial)
- wshc-5 (WASH complex subunit strumpellin)
- hpo-13 (Non-lysosomal glucosylceramidase)
- fath-1 (Fatty acid 2-hydroxylase)
- Y71A12B.10 (PB1 domain-containing protein)
- cyp-14A2 (CYtochrome P450 family)

Disease: hereditary spastic paraplegia
A paraplegia that is characterized by progressive stiffness and contraction (spasticity) in the lower limbs.
Identifier: DOID:2476
Synonyms: Charcot Marie Tooth Disease with Pyramidal Features, Autosomal Dominant; CMT with Pyramidal Features; familial spastic paraplegia; French settlement disease; Hereditary Motor and Sensory Neuropathy 5; hereditary motor and sensory neuropathy type V
Parent terms: is a motor peripheral neuropathy; is a paraplegia
Child terms with annotated genes: spastic ataxia 1 (2); Troyer syndrome (1); spastic ataxia 2 (1); MASA syndrome (3); early-onset dystonia and/or spastic paraplegia (1); hereditary spastic paraplegia 70 (1); hereditary spastic paraplegia 79A (3); hereditary spastic paraplegia 88 (1); hereditary spastic paraplegia 89 (1); spastic tetraplegia, thin corpus callosum, and progressive microcephaly (1); hereditary spastic paraplegia 72B (1); hereditary spastic paraplegia 91 (1); hereditary spastic paraplegia 92 (1); hereditary spastic paraplegia 93 (1); neurodevelopmental disorder with behavioral abnormalities and childhood-onset spastic paraplegia (1); 3-methylglutaconic aciduria type 3 (1); hereditary spastic paraplegia 10 (1); hereditary spastic paraplegia 12 (1); hereditary spastic paraplegia 13 (1); hereditary spastic paraplegia 17 (1); hereditary spastic paraplegia 18 (1); hereditary spastic paraplegia 2 (1); hereditary spastic paraplegia 28 (1); hereditary spastic paraplegia 30 (1); hereditary spastic paraplegia 31 (4); hereditary spastic paraplegia 35 (1); hereditary spastic paraplegia 39 (2); hereditary spastic paraplegia 3A (1); hereditary spastic paraplegia 4 (1); hereditary spastic paraplegia 42 (1); hereditary spastic paraplegia 45 (1); hereditary spastic paraplegia 46 (2); hereditary spastic paraplegia 54 (1); hereditary spastic paraplegia 55 (1); hereditary spastic paraplegia 56 (7); hereditary spastic paraplegia 57 (2); hereditary spastic paraplegia 6 (1); hereditary spastic paraplegia 62 (1); hereditary spastic paraplegia 63 (1); hereditary spastic paraplegia 7 (2); hereditary spastic paraplegia 72A (1); hereditary spastic paraplegia 73 (2); hereditary spastic paraplegia 74 (1); hereditary spastic paraplegia 76 (5); hereditary spastic paraplegia 77 (1); hereditary spastic paraplegia 8 (1); hereditary spastic paraplegia 9A (1); hereditary spastic paraplegia 9B (1); hereditary spastic paraplegia 86 (1); hereditary spastic paraplegia 82 (2); hereditary spastic paraplegia 79B (3); hereditary spastic paraplegia 85 (1); hereditary spastic paraplegia 84 (1); hereditary spastic paraplegia 81 (1)
